Gene set: BL5624 (AKAP2)
Species: Homo sapiens
Database: Harmonizome dataset NURSA Protein Complexes
Set type: protein complex
Association: protein-protein complex associations by identification of protein in complex recovered using IP-MS
Measurement: protein complex by immuno-precipitation followed by mass spectrometry

Genes (45):
- TUBB6 (tubulin beta 6 class V)
- RAB33B (RAB33B, member RAS oncogene family)
- PTPN13 (protein tyrosine phosphatase non-receptor type 13)
- FKBP15 (FKBP prolyl isomerase family member 15)
- DYNC1H1 (dynein cytoplasmic 1 heavy chain 1)
- HNRNPL (heterogeneous nuclear ribonucleoprotein L)
- KNSTRN (kinetochore localized astrin (SPAG5) binding protein)
- HSPB1 (heat shock protein family B (small) member 1)
- EEF1A1 (eukaryotic translation elongation factor 1 alpha 1)
- HSPA5 (heat shock protein family A (Hsp70) member 5)
- ATG2B (autophagy related 2B)
- HSPA1L (heat shock protein family A (Hsp70) member 1 like)
- HSPA6 (heat shock protein family A (Hsp70) member 6)
- SPOCD1 (SPOC domain containing 1)
- HSPA1B (heat shock protein family A (Hsp70) member 1B)
- DSG1 (desmoglein 1)
- HSP90AB1 (heat shock protein 90 alpha family class B member 1)
- NAGLU (N-acetyl-alpha-glucosaminidase)
- GID8 (GID complex subunit 8 homolog)
- MEGF8 (multiple EGF like domains 8)
- CBARP (CACN subunit beta associated regulatory protein)
- PRKAR2A (protein kinase cAMP-dependent type II regulatory subunit alpha)
- TUBB (tubulin beta class I)
- RAD51 (RAD51 recombinase)
- TUBB4B (tubulin beta 4B class IVb)
- S100A9 (S100 calcium binding protein A9)
- FLNA (filamin A)
- PML (PML nuclear body scaffold)
- KIF1B (kinesin family member 1B)
- HSPBP1 (HSPA (Hsp70) binding protein 1)
- CYP2J2 (cytochrome P450 family 2 subfamily J member 2)
- FHL3 (four and a half LIM domains 3)
- CDC42EP1 (CDC42 effector protein 1)
- KIF5C (kinesin family member 5C)
- ACTG1 (actin gamma 1)
- TUBA1C (tubulin alpha 1c)
- DLST (dihydrolipoamide S-succinyltransferase)
- HSPA8 (heat shock protein family A (Hsp70) member 8)
- RARS1 (arginyl-tRNA synthetase 1)
- TUBB2A (tubulin beta 2A class IIa)
- EEF1A2 (eukaryotic translation elongation factor 1 alpha 2)
- HSPA2 (heat shock protein family A (Hsp70) member 2)
- HSP90AA1 (heat shock protein 90 alpha family class A member 1)
- DLAT (dihydrolipoamide S-acetyltransferase)
- TUBA3E (tubulin alpha 3e)
